# Aortic valve stenosis

Organism: Homo sapiens
Source: Enrichr library Jensen DISEASES
Set type: genes associated with a disease
Resource: http://diseases.jensenlab.org/

Genes (10):
BMP2, CRELD1, ELN, GTF2IRD1, HSA-MIR-3184-5P, HSA-MIR-3663-3P, LIMK1, NKX2-6, PDLIM1, RUNX2
